Gene set: regulation of sodium ion transport (GO:0002028)
Species: Danio rerio
Database: FishEnrichr library GO Biological Process GeneRIF Predicted zscore
Set type: genes predicted for the term from their co-expression with genes already linked to it

Genes (43):
fxyd3, tfa, dio1, vdac2, myo18aa, ppp2r3a, pvalb7, cav3, msrb3, gamt, il6st, stac3, aldh1l1, igfbp2a, slco1d1, foxo4, mustn1b, lrrc39, cap2, ldb3a, f10, gapdh, mylpfa, shbg, tnnt2a,
pgk1, rapsn, clcn2c, tmod4, gcm2, uqcrb, popdc1, rbp4, nme2b.2, gpx4a, ahr2, dlst, mef2ca, cldn15lb, robo2, slc6a5, smyd1a, rtn4b
